# negative regulation of epithelium regeneration

Organism: Homo sapiens
Source: Gene Ontology annotations
Aspect: biological process
Evidence codes: IEA electronic annotation; ISS sequence or structural similarity

Any process that stops, prevents or reduces the frequency, rate or extent of epithelium regeneration.

Genes annotated directly (1):
- DUSP10 (dual specificity phosphatase 10): involved in, ISS; IEA

Identifier: GO:1905042
Synonyms: down regulation of epithelium regeneration; down regulation of regeneration of epithelium; down-regulation of epithelium regeneration; down-regulation of regeneration of epithelium; downregulation of epithelium regeneration; downregulation of regeneration of epithelium
Parent terms: is a negative regulation of developmental growth; is a regulation of epithelium regeneration
Regulates: negatively regulates epithelium regeneration
